Disease: hydrolethalus syndrome 1
Species: Rattus norvegicus
Database: Alliance of Genome Resources disease annotations
Description: A hydrolethalus syndrome that has material basis in homozygous or compound heterozygous mutation in the HYLS1 gene on chromosome 11q24.2.
Identifier: DOID:0111355
Synonyms: HLS1; HYLS1-RELATED CONDITION
Parent terms: is a hydrolethalus syndrome
Evidence codes: IEA electronic annotation

Associated genes (1):
- Hyls1 (HYLS1, centriolar and ciliogenesis associated): implicated via orthology, IEA based on HYLS1 (Hsa)
